# Abnormal Chondrocyte Differentiation MP:0014105

Organism: Mus musculus
Source: Enrichr library MGI Mammalian Phenotype Level 4 2024
Set type: genes associated with a phenotype
Resource: http://www.informatics.jax.org/

Genes (11):
- Fosl2 (fos-like antigen 2)
- Shh (sonic hedgehog signaling molecule)
- Ihh (Indian hedgehog)
- Chuk (conserved helix-loop-helix ubiquitous kinase)
- Slc39a14 (solute carrier family 39 (zinc transporter), member 14)
- Fgfr3 (fibroblast growth factor receptor 3)
- Col10a1 (collagen, type X, alpha 1)
- Tnfsf11 (tumor necrosis factor (ligand) superfamily, member 11)
- Bmpr1b (bone morphogenetic protein receptor, type 1B)
- Scube2 (signal peptide, CUB domain, EGF-like 2)
- Cilk1 (ciliogenesis associated kinase 1)
